# mitochondrial membrane part

Organism: Homo sapiens
Source: Harmonizome dataset GO Cellular Component Annotations 2015
Set type: cellular component

Any constituent part of a mitochondrial membrane, either of the lipid bilayers that surround the mitochondrion and form the mitochondrial envelope. (Gene Ontology, GO_0044455)

Genes (168):
ABCB10, ABCB6, ACSL4, ARMCX3, ATG14, ATG5, ATP5F1A, ATP5F1B, ATP5F1C, ATP5F1D, ATP5F1E, ATP5IF1, ATP5MC1, ATP5MC2, ATP5MC3, ATP5ME, ATP5MF, ATP5MG, ATP5MGL, ATP5MJ, ATP5MK, ATP5PB, ATP5PD, ATP5PF, ATP5PO,
BAK1, BCS1L, BDNF, BID, BNIP3, CANX, COA1, COA3, COX15, COX18, COX4I2, COX6A1, COX6A2, COX6B2, COX7A1, COX7A2, COX7A2L, COX7B, COX7B2, COXFA4, CPT1A, CYP11A1, DHODH, DMPK, DUSP21,
ETFDH, FIS1, FUNDC1, FUNDC2, GDAP1, IMMP2L, L2HGDH, LRRK2, LYN, MCU, MCUB, MCUR1, MFF, MFN2, MGARP, MICU1, MICU2, MT-ATP6, MT-ATP8, MT-CO1, MT-CYB, MT-ND1, MT-ND2, MT-ND3, MT-ND4,
MT-ND4L, MT-ND5, MUL1, NDUFA1, NDUFA10, NDUFA11, NDUFA12, NDUFA13, NDUFA2, NDUFA3, NDUFA5, NDUFA6, NDUFA7, NDUFA8, NDUFA9, NDUFAB1, NDUFAF1, NDUFAF5, NDUFB1, NDUFB10, NDUFB11, NDUFB2, NDUFB3, NDUFB4, NDUFB5,
NDUFB6, NDUFB7, NDUFB8, NDUFB9, NDUFC1, NDUFC2, NDUFS1, NDUFS2, NDUFS3, NDUFS4, NDUFS5, NDUFS6, NDUFS7, NDUFS8, NDUFV1, NDUFV2, NDUFV3, NNT, NOA1, OPA1, OXA1L, PAM16, PARK7, PINK1, PPIF,
PPOX, PTPMT1, RHOT1, RHOT2, SAMM50, SARM1, SDHA, SDHB, SDHC, SDHD, SLC25A6, SLC8B1, SMDT1, SNCA, SOX10, STAR, STX17, SURF1, SYNJ2BP, TAMM41, TIMM10, TIMM17A, TIMM17B, TIMM21, TIMM23,
TIMM50, TMEM11, TMEM70, TOMM20, TOMM20L, TOMM22, TOMM40, TOMM5, TOMM6, TOMM7, TOMM70, UQCR10, UQCRB, UQCRC1, UQCRC2, UQCRFS1, UQCRH, ZFYVE1

Link: http://amigo.geneontology.org/amigo/term/GO:0044455
